Organism: Caenorhabditis elegans
Source: WormEnrichr library Anatomy GeneRIF Predicted zscore
Set type: genes predicted for the term from their co-expression with genes already linked to it

Genes (200):
aat-3 aex-3 afd-1 ajm-1 akap-1 alg-1 apa-2 ark-1 attf-3 atx-2 B0198.3 B0353.1 bam-2 bris-1 bug-1 C24A8.6 C29H12.6 cbp-1 cdh-1 cdh-9 ceh-14 cfi-1 che-3 clec-78 cnk-1
col-99 cpna-5 crb-1 cst-2 ctbp-1 D2005.6 daf-19 daf-3 daf-5 ddr-1 ddr-2 dep-1 dgk-1 dip-2 dpy-21 dyn-1 dys-1 eat-6 egl-10 egl-19 egl-2 egl-30 elks-1 ephx-1 etr-1
exc-7 F07C6.4 F25F8.1 F26F12.3 F28E10.1 F32B5.7 F47G4.4 F54C8.6 fln-2 fmil-1 frm-3 frm-7 fzr-1 gbb-1 gck-4 gfrl-1 gogo-1 gpb-1 grdn-1 grk-2 H10E21.5 H11E01.3 hbl-1 hda-4 hif-1
hlb-1 hlh-30 hpo-11 inx-1 jac-1 jip-1 jnk-1 jph-1 K09F5.6 K10C3.4 lad-2 larp-1 ldb-1 let-526 lev-10 lin-14 lin-17 lin-59 lrch-1 madd-2 magi-1 max-1 max-2 mca-3 mig-38
mig-39 mpz-1 myrf-2 nhl-2 nkb-1 nlr-1 nrx-1 olrn-1 pac-1 par-1 phkb-1 pis-1 pitp-1 pkc-1 plc-1 plx-1 plx-2 pqn-15 pqn-20 pqn-41 pqn-87 ptp-1 ptp-3 qui-1 R04E5.8
rbc-1 rbc-2 rga-9 rgs-6 rig-1 rig-3 rpi-2 rpm-1 sam-10 sax-7 scd-1 sea-2 set-16 set-19 shn-1 sipa-1 slo-1 sma-9 spc-1 src-1 ssl-1 sup-26 sup-37 syd-1 syg-1
syg-2 T04C9.1 T28D6.4 tag-278 tax-6 ten-1 tln-1 toe-4 tol-1 tpa-1 tsct-2 tsg-101 ttx-1 tub-2 twk-2 unc-10 unc-103 unc-11 unc-13 unc-16 unc-2 unc-26 unc-33 unc-34 unc-44
unc-51 unc-53 unc-70 unc-73 unc-79 unc-9 vab-1 vab-10 vab-15 vps-50 W03G11.4 W06H8.6 wnk-1 Y39G10AR.11 Y43F8C.3 Y50D7A.8 Y54G2A.26 Y64G10A.7 Y75B8A.6 Y97E10C.1 zag-1 zfh-2 zfp-1 ZK287.1 zoo-1

Gene list: hook
